microRNA set: mir-3065
Organism: Homo sapiens
Source: miEAA, miRBase Family precursor

microRNAs (1):
hsa-mir-3065
